Organism: Rattus norvegicus
Source: miEAA, GO Annotations indirect mature

microRNAs (3):
rno-miR-139-5p, rno-miR-132-3p, rno-miR-135a-5p

microRNA set: monoatomic cation channel activity (GO:0005261)
